# cerebellar granule cell precursor tangential migration

Organism: Rattus norvegicus
Source: Gene Ontology annotations
Aspect: biological process
Evidence codes: ISO sequence orthology

The early migration of granule cell precursors in which cells move orthogonal to the direction of radial migration and ultimately cover the superficial zone of the cerebellar primordium.

Genes annotated directly (2):
- Plxna2 (plexin A2): acts upstream of or within, ISO
- Ttbk2 (tau tubulin kinase 2): involved in, ISO

Identifier: GO:0021935
Parent terms: is a hindbrain tangential cell migration
